# ANTERIOR SEGMENT DYSGENESIS 5

Organism: Homo sapiens
Source: DisGeNET, all sources
Class: Disease or Syndrome

Score 0.3 or more (4):
PAX6 CYP1B1 FOXC1 PITX2

Score 0.1 to 0.3 (3):
PTCH1 ELP4 CYP1B1-AS1

UMLS: C4310809
